Organism: Homo sapiens
Source: Harmonizome dataset ENCODE Transcription Factor Targets (part 4 of 4)
Set type: transcription factor
Association: target gene-transcription factor associations by binding of transcription factor near transcription start site of gene
Measurement: transcription factor DNA-binding by ChIP-seq

Genes, continued:
NRF1, NRG2, NRG3, NRIP1, NRIP3, NRK, NRM, NRN1, NRN1L, NRP1, NRP2, NRROS, NRSN1, NRSN2, NRTN, NRXN1, NRXN2, NSA2, NSD1, NSDHL, NSFL1C, NSG1, NSG2, NSL1, NSMAF,
NSMCE1, NSMCE2, NSMCE3, NSMCE4A, NSMF, NSRP1, NSUN2, NSUN3, NSUN4, NSUN5, NSUN6, NSUN7, NT5C, NT5C1A, NT5C2, NT5C3A, NT5C3B, NT5DC1, NT5DC2, NT5DC3, NT5E, NT5M, NTAN1, NTF3, NTHL1,
NTMT1, NTMT2, NTN3, NTN4, NTNG1, NTNG2, NTPCR, NTRK1, NTRK2, NTRK3, NTS, NTSR2, NUAK1, NUAK2, NUB1, NUBP1, NUBP2, NUBPL, NUCB1, NUCB2, NUCKS1, NUCLEOLIN, NUDC, NUDCD1, NUDCD2,
NUDCD3, NUDT1, NUDT11, NUDT12, NUDT13, NUDT15, NUDT16, NUDT16L1, NUDT16L2P, NUDT17, NUDT18, NUDT19, NUDT2, NUDT21, NUDT22, NUDT3, NUDT4, NUDT4B, NUDT5, NUDT6, NUDT7, NUDT8, NUDT9, NUDT9P1, NUF2,
NUFIP1, NUFIP2, NUMA1, NUMB, NUMBL, NUP107, NUP133, NUP153, NUP155, NUP160, NUP188, NUP205, NUP210, NUP210L, NUP214, NUP35, NUP37, NUP42, NUP43, NUP50, NUP54, NUP58, NUP62, NUP62CL, NUP85,
NUP88, NUP93, NUP98, NUPR1, NUS1, NUSAP1, NUTF2, NVL, NWD1, NWD2, NXF1, NXN, NXNL2, NXPE3, NXPH1, NXPH2, NXT1, NXT2, NYAP1, NYNRIN, OAF, OARD1, OAS1, OAS3, OAT,
OAZ1, OAZ2, OAZ3, OBI1, OBSCN, OBSL1, OC90, OCA2, OCEL1, OCIAD1, OCIAD2, OCLN, OCRL, OCSTAMP, ODAD1, ODAD2, ODAD3, ODC1, ODF2, ODF2L, ODF4, ODR4, OFD1, OGA, OGDH,
OGDHL, OGFOD1, OGFOD2, OGFOD3, OGFRL1, OGG1, OGT, OIP5, OIP5-AS1, OLA1, OLFM2, OLFM3, OLFML2B, OLFML3, OLIG2, OLIG3, OLMALINC, OLR1, OMA1, ONECUT2, OOEP, OPA1, OPA3, OPCML, OPHN1,
OPLAH, OPN3, OPRL1, OPRM1, OR10A6, OR10S1, OR2A14, OR2L13, OR2S2, OR2T1, OR4D1, OR4D5, OR4S1, OR51B5, OR52A5, OR8G5, ORAI1, ORAI3, ORC1, ORC2, ORC3, ORC4, ORC5, ORC6, ORMDL1,
ORMDL2, ORMDL3, OS9, OSBP, OSBP2, OSBPL10, OSBPL11, OSBPL1A, OSBPL2, OSBPL3, OSBPL6, OSBPL7, OSBPL8, OSBPL9, OSCAR, OSCP1, OSER1, OSGEP, OSGEPL1, OSGIN1, OSGIN2, OSMR, OSR2, OST4, OSTC,
OSTF1, OSTM1, OTOP2, OTUB1, OTUD1, OTUD3, OTUD4, OTUD5, OTUD6B, OTUD7B, OTULIN, OTULINL, OTX1, OTX2, OTX2-AS1, OVCA2, OVOL2, OXA1L, OXCT1, OXGR1, OXLD1, OXNAD1, OXR1, OXSM, OXSR1,
OXT, OXTR, P2RX1, P2RX4, P2RX5, P2RX5-TAX1BP3, P2RX6, P2RX6P, P2RX7, P2RY1, P2RY11, P2RY2, P3H1, P3H2, P3H3, P3H4, P4HA1, P4HA2, P4HB, P4HTM, PA2G4, PA2G4P4, PAAF1, PABIR1, PABIR2,
PABIR3, PABPC1, PABPC1L, PABPC4, PABPC4L, PABPC5, PABPN1, PACRG, PACRGL, PACS1, PACS2, PACSIN2, PACSIN3, PADI3, PAF1, PAFAH1B1, PAFAH1B2, PAFAH1B3, PAFAH2, PAGE5, PAGR1, PAH, PAICS, PAIP1, PAIP2,
PAIP2B, PAK1, PAK1IP1, PAK2, PAK4, PALB2, PALD1, PALM2AKAP2, PALMD, PALS1, PALS2, PAM, PAM16, PAMR1, PAN2, PAN3, PAN3-AS1, PANK1, PANK2, PANK3, PANK4, PANX1, PAPLN, PAPOLA, PAPOLG,
PAPPA, PAPSS1, PAPSS2, PAQR3, PAQR4, PAQR5, PAQR8, PAQR9, PARD3B, PARD6A, PARD6B, PARK7, PARL, PARM1, PARN, PARP1, PARP10, PARP11, PARP12, PARP14, PARP16, PARP2, PARP3, PARP4, PARP6,
PARP8, PARP9, PARPBP, PARS2, PARVA, PASK, PATJ, PATL1, PATZ1, PAWR, PAX5, PAX8, PAXBP1, PAXBP1-AS1, PAXIP1, PAXX, PBDC1, PBK, PBLD, PBRM1, PBX1, PBX2, PBX3, PBX4, PBXIP1,
PC, PCBD1, PCBD2, PCBP1, PCBP1-AS1, PCBP2, PCCA, PCCB, PCDH1, PCDH10, PCDH12, PCDH15, PCDH17, PCDH18, PCDH19, PCDH20, PCDH7, PCDH8, PCDH9, PCDHA1, PCDHA11, PCDHA12, PCDHA13, PCDHA4, PCDHA8,
PCDHAC1, PCDHAC2, PCDHB1, PCDHB10, PCDHB11, PCDHB14, PCDHB15, PCDHB17P, PCDHB2, PCDHB3, PCDHB4, PCDHB5, PCDHB9, PCDHGA1, PCDHGA10, PCDHGA11, PCDHGA4, PCDHGB1, PCDHGB2, PCDHGB4, PCDHGB6, PCDHGB7, PCDHGC3, PCDHGC4, PCED1A,
PCF11, PCGF1, PCGF2, PCGF3, PCGF5, PCGF6, PCID2, PCIF1, PCK2, PCLAF, PCLO, PCM1, PCMT1, PCMTD1, PCMTD2, PCNA, PCNA-AS1, PCNP, PCNT, PCNX1, PCNX2, PCNX3, PCNX4, PCOLCE, PCOLCE2,
PCOTH, PCP4, PCP4L1, PCSK1, PCSK2, PCSK4, PCSK5, PCSK7, PCSK9, PCTP, PCYOX1, PCYOX1L, PCYT1A, PCYT2, PDAP1, PDCD10, PDCD11, PDCD2, PDCD2L, PDCD4, PDCD5, PDCD6, PDCD6IP, PDCD7, PDCL,
PDCL3, PDE10A, PDE12, PDE1B, PDE3A, PDE3B, PDE4A, PDE4DIP, PDE5A, PDE6D, PDE6G, PDE7A, PDE7B, PDE8A, PDE9A, PDF, PDGFB, PDGFC, PDGFD, PDGFRA, PDGFRB, PDHA1, PDHB, PDHX, PDIA3,
PDIA4, PDIA5, PDIA6, PDIK1L, PDK1, PDK2, PDK3, PDK4, PDLIM1, PDLIM2, PDLIM3, PDLIM5, PDLIM7, PDP1, PDP2, PDPK1, PDPN, PDRG1, PDS5A, PDS5B, PDSS1, PDSS2, PDXDC1, PDXK, PDXP,
PDZD11, PDZD7, PDZD8, PDZD9, PDZK1, PDZK1IP1, PDZRN3, PEA15, PEAK1, PEAR1, PEBP1, PECR, PEF1, PEG10, PELI1, PELI2, PELI3, PELO, PELP1, PEMT, PENK, PEPD, PER1, PER2, PER3,
PERP, PES1, PET100, PET117, PEX1, PEX10, PEX11A, PEX11B, PEX11G, PEX12, PEX13, PEX14, PEX16, PEX19, PEX2, PEX26, PEX3, PEX39, PEX5, PEX5L, PEX6, PEX7, PFAS, PFDN1, PFDN2,
PFDN4, PFDN5, PFKFB2, PFKFB4, PFKL, PFKM, PFKP, PFN1, PFN2, PFN3, PFN4, PGAM1, PGAM2, PGAP1, PGAP2, PGAP3, PGBD1, PGBD4, PGCKA1, PGD, PGF, PGGHG, PGGT1B, PGK1, PGLS,
PGM1, PGM2, PGM2L1, PGM3, PGP, PGPEP1, PGRMC1, PGRMC2, PGS1, PHACTR4, PHAF1, PHAX, PHB1, PHB2, PHC1, PHC3, PHETA1, PHF1, PHF10, PHF11, PHF12, PHF13, PHF14, PHF19, PHF2,
PHF20, PHF20L1, PHF21A, PHF21B, PHF23, PHF5A, PHF6, PHF7, PHF8, PHGDH, PHIP, PHKA1, PHKA2, PHKB, PHKG1, PHKG2, PHLDA1, PHLDA2, PHLDA3, PHLDB1, PHLPP1, PHOSPHO2, PHOSPHO2-KLHL23, PHOX2A, PHPT1,
PHRF1, PHTF1, PHTF2, PHYH, PHYHD1, PHYHIPL, PHYKPL, PI3, PI4K2A, PI4K2B, PI4KA, PI4KB, PIAS1, PIAS2, PIAS3, PIAS4, PIBF1, PICALM, PICK1, PICSAR, PIDD1, PIERCE1, PIEZO1, PIEZO2, PIF1,
PIGA, PIGB, PIGC, PIGF, PIGG, PIGH, PIGK, PIGL, PIGM, PIGN, PIGO, PIGP, PIGQ, PIGS, PIGT, PIGU, PIGV, PIGW, PIGX, PIGY, PIGZ, PIH1D1, PIH1D2, PIK3AP1, PIK3C3,
PIK3CA, PIK3CG, PIK3IP1, PIK3R1, PIK3R2, PIK3R3, PIK3R4, PIK3R5, PIKFYVE, PILRB, PIM1, PIM2, PIM3, PIMREG, PIN1, PIN4, PINK1, PINX1, PIP4K2A, PIP4K2B, PIP4K2C, PIP5K1A, PIP5K1B, PIP5K1C, PIP5KL1,
PIPOX, PIR, PIR-FIGF, PISD, PITHD1, PITPNA, PITPNB, PITPNC1, PITPNM1, PITPNM3, PITRM1, PITX1, PITX3, PIWIL3, PJA1, PJA2, PJVK, PKD1, PKD2, PKD2L2, PKDCC, PKDREJ, PKHD1L1, PKIA, PKIB,
PKIG, PKLR, PKM, PKMYT1, PKN1, PKN2, PKN3, PKNOX1, PKNOX2, PKP1, PKP2, PKP3, PKP4, PLA2G12A, PLA2G15, PLA2G2E, PLA2G3, PLA2G4A, PLA2G4C, PLA2G6, PLA2G7, PLA2R1, PLAA, PLAAT1, PLAAT2,
PLAAT3, PLAAT5, PLAC9, PLAG1, PLAGL1, PLAGL2, PLAT, PLAU, PLAUR, PLBD1, PLBD2, PLCB1, PLCB3, PLCB4, PLCD1, PLCD3, PLCG1, PLCG2, PLCL1, PLCL2, PLCXD1, PLCXD2, PLCXD3, PLD1, PLD3,
PLD6, PLEC, PLEK2, PLEKHA1, PLEKHA2, PLEKHA3, PLEKHA4, PLEKHA5, PLEKHA7, PLEKHA8, PLEKHA8P1, PLEKHB1, PLEKHB2, PLEKHF1, PLEKHF2, PLEKHG1, PLEKHG2, PLEKHG3, PLEKHG4, PLEKHG5, PLEKHG6, PLEKHH1, PLEKHH2, PLEKHH3, PLEKHJ1,
PLEKHM2, PLEKHM3, PLEKHN1, PLGRKT, PLIN2, PLIN3, PLIN5, PLK1, PLK2, PLK3, PLK4, PLK5, PLLP, PLOD1, PLOD2, PLOD3, PLP2, PLPBP, PLPP1, PLPP2, PLPP3, PLPP5, PLPP6, PLPPR1, PLPPR2,
PLRG1, PLS1, PLS3, PLSCR1, PLSCR3, PLSCR4, PLTP, PLXDC1, PLXDC2, PLXNA2, PLXNA3, PLXNB1, PLXNB2, PLXNB3, PLXNC1, PM20D2, PMAIP1, PMEL, PMEPA1, PMF1, PMF1-BGLAP, PML, PMM1, PMM2, PMPCA,
PMPCB, PMS1, PMS2, PMS2P1, PMS2P3, PMS2P4, PMS2P5, PMVK, PNISR, PNKD, PNKP, PNMA1, PNMA2, PNMA8A, PNMT, PNN, PNO1, PNP, PNPLA1, PNPLA2, PNPLA3, PNPLA4, PNPLA5, PNPLA6, PNPLA7,
PNPLA8, PNPO, PNPT1, PNRC1, PNRC2, POC1A, POC1B, POC1B-GALNT4, POC5, PODNL1, PODXL, PODXL2, POFUT1, POFUT2, POFUT3, POFUT4, POGK, POGLUT1, POGLUT2, POGLUT3, POGZ, POLA1, POLA2, POLB, POLD1,
POLD2, POLD3, POLD4, POLDIP2, POLDIP3, POLE2, POLE3, POLE4, POLG, POLG2, POLH, POLI, POLK, POLL, POLM, POLQ, POLR1A, POLR1B, POLR1C, POLR1D, POLR1E, POLR1G, POLR2A, POLR2B, POLR2C,
POLR2D, POLR2E, POLR2F, POLR2G, POLR2H, POLR2I, POLR2J, POLR2J3, POLR2J4, POLR2K, POLR2L, POLR2M, POLR3A, POLR3B, POLR3C, POLR3D, POLR3E, POLR3F, POLR3G, POLR3GL, POLR3H, POLR3K, POLRMT, POM121, POM121C,
POM121L2, POMGNT2, POMK, POMP, POMT1, POMT2, PON2, PON3, POP1, POP4, POP5, POP7, POPDC3, POR, PORCN, POT1, POU2AF3, POU2F1, POU2F2, POU2F3, POU3F1, POU3F2, POU3F3, POU4F1, POU4F2,
POU4F3, POU6F1, PP14571, PPA1, PPA2, PPAN, PPAN-P2RY11, PPARA, PPARD, PPARG, PPARGC1A, PPARGC1B, PPAT, PPCDC, PPCS, PPDPF, PPFIA1, PPFIA3, PPFIBP1, PPFIBP2, PPHLN1, PPIA, PPIB, PPIC, PPID,
PPIE, PPIEL, PPIF, PPIG, PPIH, PPIL1, PPIL2, PPIL3, PPIL4, PPIL6, PPL, PPM1A, PPM1B, PPM1D, PPM1E, PPM1F, PPM1G, PPM1H, PPM1J, PPM1K, PPM1L, PPM1M, PPM1N, PPME1, PPOX,
PPP1CA, PPP1CB, PPP1CC, PPP1R12A, PPP1R12B, PPP1R12C, PPP1R13L, PPP1R14A, PPP1R14B, PPP1R14C, PPP1R15A, PPP1R15B, PPP1R16B, PPP1R2, PPP1R21, PPP1R26, PPP1R27, PPP1R35, PPP1R36, PPP1R37, PPP1R3B, PPP1R3C, PPP1R3D, PPP1R3E, PPP1R3F,
PPP1R3G, PPP1R42, PPP1R7, PPP1R8, PPP1R9A, PPP1R9B, PPP2CA, PPP2CB, PPP2R1A, PPP2R1B, PPP2R2A, PPP2R3A, PPP2R3B, PPP2R3C, PPP2R5A, PPP2R5B, PPP2R5C, PPP2R5D, PPP2R5E, PPP3CA, PPP3CA-DT, PPP3CB, PPP3CC, PPP3R1, PPP4C,
PPP4R1, PPP4R1L, PPP4R2, PPP5C, PPP6C, PPP6R1, PPP6R2, PPP6R3, PPRC1, PPT1, PPTC7, PPWD1, PPY, PQBP1, PRADC1, PRAF2, PRAG1, PRAME, PRC1, PRCC, PRCD, PRCP, PRDM1, PRDM10, PRDM10-DT,
PRDM12, PRDM14, PRDM15, PRDM2, PRDM4, PRDM5, PRDM6, PRDM8, PRDX1, PRDX2, PRDX3, PRDX4, PRDX5, PRDX6, PREB, PRECSIT, PRELID1, PRELID2, PRELP, PREP, PREPL, PREX1, PREX2, PRH1-PRR4, PRICKLE1,
PRICKLE2, PRICKLE3, PRICKLE4, PRIM1, PRIM2, PRIMA1, PRIMPOL, PRKAA1, PRKAA2, PRKAB1, PRKAB2, PRKACA, PRKACB, PRKAG1, PRKAG2, PRKAR1A, PRKAR1B, PRKAR2A, PRKAR2B, PRKCA, PRKCB, PRKCD, PRKCE, PRKCI, PRKCQ,
PRKCSH, PRKCZ, PRKDC, PRKN, PRKRA, PRKRIP1, PRKX, PRLHR, PRLR, PRMT1, PRMT2IP, PRMT3, PRMT5, PRMT6, PRMT7, PRMT8, PRMT9, PRND, PRNP, PROB1, PROCA1, PROCR, PRODH, PROK2, PROM1,
PROP1, PRORP, PRORSD1P, PROS1, PROSER1, PROSER2, PROSER3, PROX1, PRP4K, PRPF18, PRPF19, PRPF3, PRPF31, PRPF38A, PRPF38B, PRPF39, PRPF4, PRPF40A, PRPF40B, PRPF6, PRPF8, PRPS1, PRPS2, PRPSAP1, PRPSAP2,
PRR11, PRR12, PRR13, PRR14, PRR14L, PRR15, PRR15L, PRR16, PRR19, PRR34, PRR5, PRR5L, PRR7, PRRC1, PRRC2C, PRRG1, PRRG2, PRRG4, PRRT1, PRRT2, PRRT3, PRSS12, PRSS21, PRSS22, PRSS23,
PRSS27, PRSS30P, PRSS33, PRSS35, PRSS36, PRSS41, PRSS48, PRSS50, PRSS8, PRTFDC1, PRUNE1, PRUNE2, PRX, PRXL2A, PRXL2B, PRXL2C, PSAP, PSAT1, PSCA, PSD, PSD3, PSD4, PSEN1, PSEN2, PSENEN,
PSIP1, PSKH1, PSKH2, PSMA1, PSMA2, PSMA3, PSMA3-AS1, PSMA4, PSMA5, PSMA6, PSMA7, PSMB1, PSMB10, PSMB2, PSMB3, PSMB4, PSMB5, PSMB6, PSMB7, PSMB8, PSMC1, PSMC2, PSMC3, PSMC3IP, PSMC4,
PSMC5, PSMC6, PSMD1, PSMD10, PSMD11, PSMD12, PSMD13, PSMD14, PSMD2, PSMD3, PSMD4, PSMD5, PSMD6, PSMD7, PSMD8, PSMD9, PSME1, PSME2, PSME3, PSME3IP1, PSME4, PSMG1, PSMG2, PSMG3, PSMG4,
PSORS1C2, PSPC1, PSPH, PSPN, PSRC1, PSTK, PSTPIP2, PTAR1, PTBP1, PTBP2, PTBP3, PTCD1, PTCD2, PTCD3, PTCH1, PTCH2, PTCHD1, PTCHD4, PTDSS1, PTDSS2, PTEN, PTENP1, PTER, PTF1A, PTGDR,
PTGDR2, PTGDS, PTGER1, PTGER2, PTGER3, PTGER4, PTGES, PTGES2, PTGES3, PTGFRN, PTGIS, PTGR1, PTGR2, PTGS2, PTH2, PTH2R, PTHLH, PTK2, PTK2B, PTK6, PTK7, PTMA, PTMS, PTN, PTOV1,
PTP4A1, PTP4A2, PTPA, PTPDC1, PTPMT1, PTPN1, PTPN11, PTPN12, PTPN13, PTPN14, PTPN18, PTPN2, PTPN21, PTPN23, PTPN4, PTPN5, PTPN6, PTPN7, PTPN9, PTPRCAP, PTPRE, PTPRF, PTPRG, PTPRJ, PTPRK,
PTPRM, PTPRN, PTPRS, PTPRT, PTPRU, PTPRZ1, PTRH1, PTRH2, PTRHD1, PTS, PTTG1, PTTG1IP, PTX3, PUDP, PUF60, PUM1, PUM2, PUM3, PURA, PURB, PURG, PUS1, PUS10, PUS3, PUS7,
PUS7L, PUSL1, PVR, PVT1, PWP1, PWP2, PWWP2A, PWWP2B, PXDC1, PXDN, PXDNL, PXK, PXMP4, PXN, PXT1, PXYLP1, PYCARD, PYCR1, PYCR2, PYCR3, PYDC1, PYGB, PYGL, PYGM, PYGO1,
PYGO2, PYROXD1, PYROXD2, PYY2, QARS, QDPR, QKI, QNG1, QPCTL, QPRT, QRFP, QRFPR, QRICH1, QRSL1, QSER1, QSOX1, QSOX2, QTMAN, QTRT1, QTRT2, R3HCC1, R3HCC1L, R3HDM1, RAB10, RAB11A,
RAB11B, RAB11FIP1, RAB11FIP2, RAB11FIP3, RAB11FIP5, RAB12, RAB13, RAB14, RAB17, RAB18, RAB19, RAB1A, RAB1B, RAB20, RAB21, RAB22A, RAB23, RAB24, RAB25, RAB26, RAB27A, RAB27B, RAB28, RAB29, RAB2A,
RAB2B, RAB30, RAB31, RAB32, RAB33A, RAB33B, RAB34, RAB35, RAB36, RAB37, RAB38, RAB39A, RAB39B, RAB3A, RAB3B, RAB3C, RAB3D, RAB3GAP1, RAB3GAP2, RAB3IL1, RAB3IP, RAB40C, RAB43, RAB4A, RAB4B,
RAB4B-EGLN2, RAB5A, RAB5B, RAB5C, RAB5IF, RAB6A, RAB6B, RAB7A, RAB8A, RAB8B, RAB9A, RABAC1, RABEP1, RABEP2, RABEPK, RABGAP1, RABGAP1L, RABGEF1, RABGGTA, RABGGTB, RABIF, RABL3, RABL6, RAC1, RAC2,
RAC3, RACGAP1, RAD1, RAD17, RAD18, RAD21, RAD21-AS1, RAD21L1, RAD23A, RAD23B, RAD50, RAD51, RAD51AP1, RAD51AP2, RAD51B, RAD51C, RAD51D, RAD51L3-RFFL, RAD52, RAD54B, RAD54L, RAD9A, RAD9B, RADIL, RAE1,
RAET1E, RAET1K, RAET1L, RAF1, RAI1, RAI14, RALA, RALB, RALBP1, RALGAPA1, RALGAPA2, RALGAPB, RALGDS, RALGPS1, RALGPS2, RALY, RALYL, RAMAC, RAMP1, RAMP2, RAN, RANBP1, RANBP10, RANBP17, RANBP2,
RANBP3, RANBP6, RANBP9, RANGAP1, RANGRF, RAP1A, RAP1B, RAP1GAP, RAP1GDS1, RAP2A, RAP2B, RAP2C, RAPGEF1, RAPGEF3, RAPGEF5, RAPGEF6, RAPGEFL1, RAPH1, RARA, RARG, RARRES1, RARS1, RARS2, RASA1, RASA2,
RASA3, RASA4CP, RASAL1, RASAL2, RASD1, RASD2, RASEF, RASGEF1B, RASGRF1, RASGRF2, RASGRP1, RASGRP2, RASIP1, RASL10B, RASL11A, RASL11B, RASSF1, RASSF10, RASSF2, RASSF3, RASSF4, RASSF5, RASSF7, RASSF8, RASSF9,
RAVER1, RAVER2, RAX, RB1, RB1CC1, RBAK, RBAK-RBAKDN, RBBP4, RBBP5, RBBP6, RBBP7, RBBP8, RBBP8NL, RBBP9, RBCK1, RBFA, RBFOX2, RBIS, RBKS, RBL1, RBL2, RBM10, RBM11, RBM12, RBM12B,
RBM12B-AS1, RBM14, RBM14-RBM4, RBM15, RBM15B, RBM17, RBM18, RBM19, RBM22, RBM23, RBM24, RBM25, RBM26, RBM26-AS1, RBM27, RBM28, RBM3, RBM33, RBM34, RBM38, RBM39, RBM4, RBM41, RBM42, RBM43,
RBM45, RBM47, RBM48, RBM4B, RBM5, RBM6, RBM7, RBM8A, RBMS1, RBMS3, RBMX, RBMX2, RBMXL1, RBP1, RBP5, RBPJ, RBPJL, RBPMS, RBSN, RBX1, RC3H2, RCAN1, RCAN2, RCAN3, RCAN3AS,
RCBTB1, RCBTB2, RCC1, RCC2, RCCD1, RCE1, RCHY1, RCL1, RCN1, RCN2, RCN3, RCOR1, RCOR2, RCOR3, RCSD1, RCVRN, RDH10, RDH11, RDH13, RDH14, RDH5, RDM1, RDX, REC8, RECK,
RECQL, RECQL4, RECQL5, REDIC1, REEP3, REEP4, REEP5, REEP6, REL, RELA, RELB, RELCH, RELL1, RELL2, RELN, RELT, REM2, REPIN1, REPS1, RER1, RERE, RERG, RESF1, REST, RET,
RETREG2, RETREG3, RETSAT, REV1, REV3L, REX1BD, REXO1, REXO2, REXO4, RFC1, RFC2, RFC3, RFC4, RFC5, RFESD, RFFL, RFK, RFNG, RFPL2, RFT1, RFWD3, RFX1, RFX2, RFX3, RFX4,
RFX5, RFX7, RFXANK, RFXAP, RGL1, RGL2, RGMA, RGMB, RGP1, RGS10, RGS16, RGS17, RGS19, RGS2, RGS22, RGS3, RGS4, RGS5, RGS6, RGS7, RGS7BP, RGS9, RGS9BP, RHAG, RHBDD1,
RHBDD2, RHBDD3, RHBDF1, RHBDF2, RHBDL1, RHBDL2, RHBG, RHCG, RHEB, RHEBL1, RHNO1, RHO, RHOA, RHOB, RHOBTB2, RHOBTB3, RHOC, RHOD, RHOF, RHOG, RHOH, RHOJ, RHOQ, RHOT1, RHOT2,
RHOV, RHPN1, RHPN1-AS1, RHPN2, RIBC1, RIBC2, RIC1, RIC3, RIC8A, RIC8B, RICTOR, RIDA, RIF1, RIGI, RILP, RILPL2, RIMKLA, RIMKLB, RIMOC1, RIMS2, RIN1, RIN2, RIN3, RING1, RINT1,
RIOK1, RIOK2, RIOK3, RIOX1, RIOX2, RIPK2, RIPK4, RIPOR1, RIPOR2, RIPOR3, RIPPLY2, RIT1, RITA1, RLF, RLIG1, RLIM, RLN2, RMC1, RMDN1, RMDN3, RMI1, RMI2, RMND1, RMND5A, RMND5B,
RMP64, RMRP, RMST, RNASE4, RNASEH1, RNASEH2A, RNASEH2B, RNASEH2C, RNASEK, RNASEK-C17orf49, RNASEL, RNASET2, RND1, RND2, RND3, RNF10, RNF103, RNF103-CHMP3, RNF11, RNF111, RNF113A, RNF114, RNF115, RNF121, RNF122,
RNF123, RNF125, RNF126, RNF13, RNF130, RNF135, RNF138, RNF138P1, RNF139, RNF141, RNF144A, RNF144B, RNF145, RNF146, RNF149, RNF150, RNF151, RNF157, RNF166, RNF167, RNF168, RNF169, RNF170, RNF175, RNF180,
RNF181, RNF182, RNF185, RNF187, RNF19A, RNF19B, RNF2, RNF20, RNF207, RNF208, RNF212, RNF213, RNF214, RNF215, RNF216, RNF216P1, RNF217, RNF217-AS1, RNF220, RNF223, RNF224, RNF25, RNF26, RNF31, RNF32,
RNF32-DT, RNF34, RNF38, RNF39, RNF4, RNF40, RNF41, RNF43, RNF44, RNF5P1, RNF6, RNF7, RNF8, RNFT1, RNFT2, RNGTT, RNH1, RNLS, RNMT, RNPC3, RNPEP, RNPEPL1, RNPS1, RNU11, RNU12,
RNU4ATAC, RNU6ATAC, RNY4, ROBO2, ROBO3, ROCK1, ROCK1P1, ROCK2, ROGDI, ROM1, ROMO1, ROPN1L, ROR1, ROR2, RORB, RORC, RP1L1, RP2, RP9, RP9P, RPA1, RPA2, RPA3, RPAIN, RPAP1,
RPAP2, RPAP3, RPE, RPE65, RPF1, RPF2, RPGR, RPGRIP1L, RPIA, RPL10, RPL10A, RPL10L, RPL11, RPL12, RPL13, RPL13A, RPL13AP20, RPL13AP5, RPL14, RPL15, RPL17, RPL17-C18orf32, RPL18, RPL18A, RPL19,
RPL21, RPL21P28, RPL22, RPL22L1, RPL23, RPL23A, RPL23AP53, RPL24, RPL26, RPL26L1, RPL27, RPL27A, RPL28, RPL29, RPL29P2, RPL3, RPL30, RPL31, RPL32, RPL32P3, RPL34, RPL35, RPL35A, RPL36, RPL36A,
RPL36A-HNRNPH2, RPL36AL, RPL37, RPL37A, RPL38, RPL39, RPL39L, RPL4, RPL41, RPL5, RPL6, RPL7, RPL7A, RPL7L1, RPL9, RPLP0, RPLP1, RPLP2, RPN1, RPN2, RPP14, RPP25, RPP25L, RPP30, RPP38,
RPP38-DT, RPP40, RPPH1, RPRD1A, RPRD1B, RPRD2, RPRM, RPRML, RPS10, RPS10-NUDT3, RPS11, RPS12, RPS13, RPS14, RPS15, RPS15A, RPS16, RPS19, RPS19BP1, RPS2, RPS20, RPS21, RPS23, RPS24, RPS25,
RPS26, RPS26P11, RPS27, RPS27A, RPS27L, RPS28, RPS29, RPS2P32, RPS3, RPS3A, RPS4X, RPS5, RPS6, RPS6KA1, RPS6KA3, RPS6KA4, RPS6KA5, RPS6KB1, RPS6KB2, RPS6KC1, RPS7, RPS8, RPS9, RPSA, RPSA2,
RPTOR, RPUSD1, RPUSD2, RPUSD3, RPUSD4, RRAGA, RRAGB, RRAGC, RRAS, RRBP1, RREB1, RRM1, RRM2, RRM2B, RRN3, RRN3P1, RRN3P3, RRP1, RRP12, RRP15, RRP1B, RRP36, RRP7BP, RRP8, RRP9,
RRS1, RSAD1, RSBN1, RSBN1L, RSF1, RSL1D1, RSL24D1, RSPH1, RSPH14, RSPH3, RSPH4A, RSPH6A, RSPH9, RSPO2, RSPO4, RSPRY1, RSRC1, RSRC2, RSRP1, RSU1, RTBDN, RTCA, RTCB, RTEL1, RTEL1-TNFRSF6B,
RTF1, RTF2, RTKN, RTKN2, RTL10, RTL6, RTL8A, RTL8B, RTL8C, RTN2, RTN3, RTN4, RTN4IP1, RTN4R, RTN4RL2, RTP1, RTRAF, RTTN, RUBCN, RUFY1, RUFY2, RUFY4, RUMY1, RUMY4, RUNDC1,
RUNDC3A, RUNX1T1, RUNX2, RUSC1-AS1, RUSC2, RUSF1, RUVBL1, RUVBL2, RWDD1, RWDD2A, RWDD2B, RWDD3, RWDD4, RXFP4, RXRA, RYBP, RYK, RYR1, RYR2, RYR3, S100A1, S100A10, S100A11, S100A12, S100A13,
S100A14, S100A16, S100A2, S100A3, S100A4, S100A6, S100A8, S100P, S100PBP, S1PR1, S1PR2, S1PR3, S1PR4, SAAL1, SAC3D1, SACK1A, SACK1B, SACK1D, SACK1E, SACK1F, SACK1G, SACK1H, SACM1L, SACS, SAE1,
SAFB, SAFB2, SAGE1, SALL1, SALL2, SALL3, SALL4, SAMD1, SAMD10, SAMD11, SAMD12, SAMD12-AS1, SAMD13, SAMD14, SAMD15, SAMD4A, SAMD4B, SAMD5, SAMD8, SAMD9, SAMD9L, SAMHD1, SAMM50, SAMSN1, SAMTOR,
SAP130, SAP18, SAP25, SAP30, SAP30BP, SAP30L, SAPCD2, SAR1A, SAR1B, SARAF, SARDH, SARM1, SARNP, SARS1, SARS2, SART1, SART3, SASH1, SASS6, SAT1, SAT2, SATB2, SATL1, SAV1, SAXO2,
SAXO4, SAXO5, SAXO6, SAYSD1, SBDS, SBDSP1, SBF1, SBF2, SBK1, SBNO2, SBSPON, SC5D, SCAF1, SCAF11, SCAF4, SCAF8, SCAI, SCAMP1, SCAMP2, SCAMP3, SCAMP4, SCAMP5, SCAND1, SCAND2P, SCAP,
SCARA5, SCARB1, SCARB2, SCARF1, SCARF2, SCARNA13, SCARNA16, SCARNA17, SCARNA2, SCARNA27, SCCPDH, SCD, SCD5, SCFD1, SCFD2, SCG3, SCG5, SCGB1C1, SCGB1D2, SCGB3A2, SCGN, SCIN, SCLT1, SCLY, SCMH1,
SCML1, SCML2, SCN3B, SCN4A, SCN5A, SCN8A, SCN9A, SCNM1, SCNN1A, SCNN1D, SCNN1G, SCO1, SCO2, SCP2, SCPEP1, SCRIB, SCRN1, SCRN2, SCRN3, SCRT1, SCRT2, SCTR, SCUBE2, SCUBE3, SCYL1,
SCYL2, SCYL3, SDAD1, SDC1, SDC2, SDC3, SDC4, SDCBP, SDCCAG8, SDE2, SDF2, SDF2L1, SDF4, SDHA, SDHAF1, SDHAF2, SDHAF3, SDHAF4, SDHAP3, SDHB, SDHC, SDHD, SDK1, SDR16C5, SDR39U1,
SDS, SDSL, SEC11A, SEC11C, SEC13, SEC14L1, SEC14L4, SEC14L5, SEC16A, SEC22A, SEC22B, SEC22C, SEC23A, SEC23B, SEC23IP, SEC24A, SEC24B, SEC24B-AS1, SEC24C, SEC24D, SEC31A, SEC61A1, SEC61A2, SEC61B, SEC61G,
SEC62, SEC63, SECISBP2, SECISBP2L, SECTM1, SEH1L, SEL1L, SEL1L2, SEL1L3, SELENBP1, SELENOF, SELENOH, SELENOI, SELENOK, SELENOM, SELENON, SELENOO, SELENOP, SELENOT, SELENOV, SELENOW, SELL, SEMA3A, SEMA3B, SEMA3C,
SEMA3F, SEMA3G, SEMA4B, SEMA4C, SEMA4F, SEMA5A, SEMA5B, SEMA6A, SEMA6C, SEMA6D, SEMA7A, SEMG1, SENP1, SENP2, SENP3, SENP3-EIF4A1, SENP5, SENP6, SENP7, SEPHS1, SEPHS2, SEPSECS, SEPT5-GP1BB, SEPTIN1, SEPTIN10,
SEPTIN11, SEPTIN2, SEPTIN4, SEPTIN6, SEPTIN7, SEPTIN7P2, SEPTIN8, SEPTIN9, SERAC1, SERBP1, SERF2, SERF2-C15ORF63, SERGEF, SERHL, SERHL2, SERINC1, SERINC3, SERINC4, SERINC5, SERP1, SERP2, SERPINA11, SERPINB1, SERPINB5, SERPINB6,
SERPINB8, SERPINB9, SERPINE1, SERPINE2, SERPINF1, SERPING1, SERPINH1, SERPINI1, SERTAD1, SERTAD2, SERTAD3, SERTM1, SESN1, SESN2, SESN3, SET, SETBP1, SETD1A, SETD1B, SETD2, SETD3, SETD4, SETD5, SETD6, SETD7,
SETD9, SETDB1, SETDB2, SETMAR, SETX, SEZ6, SEZ6L, SEZ6L2, SF1, SF3A1, SF3A2, SF3A3, SF3B1, SF3B2, SF3B3, SF3B4, SF3B5, SF3B6, SFI1, SFMBT1, SFMBT2, SFN, SFPQ, SFR1, SFRP1,
SFRP2, SFRP4, SFRP5, SFSWAP, SFT2D1, SFT2D2, SFT2D3, SFTPA2, SFXN1, SFXN2, SFXN3, SFXN4, SFXN5, SGCB, SGCE, SGCZ, SGF29, SGK1, SGK3, SGMS1, SGMS2, SGO1, SGO2, SGPL1, SGPP1,
SGSH, SGSM1, SGSM2, SGSM3, SGTA, SGTB, SHFL, SHISAL2A, SHISAL2B, SHLD1, SHLD2, SHTN1, SINHCAF, SIRAL1, SIRAL2, SLC33A2, SLC49A3, SLC49A4, SLC60A2, SLC61A1, SLC66A1, SLC66A1LP, SLC66A2, SLC66A3, SLC67A2,
SLC71A1, SLC71A2, SLC71A3P, SLC75A1, SLC9A3-OT1, SLEAR, SLF1, SLF2, SLIRP-OT1, SLX9, SMIM26, SMIM29, SNHG28, SNHG29, SNHG32, SNORD139, SNU13, SPACA9, SPACDR, SPEN-AS1, SPINDOC, SPMIP2, SPMIP3, SPMIP4, SPMIP5,
SPOUT1, SPRING1, STEEP1, STMP1, STN1, STUM, SVBP, TAFA2, TAFA3, TAFA4, TAMALIN, TASOR, TASOR2, TCIM, TEDC1, TEDC2, TEKTIP1, TEKTL1, TENT2, TENT4A, TENT4B, TENT5A, TENT5B, TENT5C, TENT5D,
TEPSIN, TESMIN, TEX55, TEX56P, THAP12, TIMCC, TIMM29, TLCD3A, TLCD3B, TLNRD1, TMEM121B, TMEM131L, TMEM250, TMEM267, TMEM268, TMEM272, TMEM273, TMEM94, TMT1A, TMT1B, TNFRSF10A-DT, TOGARAM1, TOGARAM2, TOP6BL, TRAPPC14,
TRIR, TRMO, TSLIG2, TSLIG3A, TSLIG3B, TSLIG3C, TSPOAP1, TWNK, UQCC6, USF3, UTP25, UTP4, VCF1, VCF2, VIRMA, VMA22, VPS26C, VPS35L, VPS50, VSIR, VXN, WASHC2A, WASHC2C, WASHC3, WASHC4,
WASHC5, WDCP, WHRN, XTBD1, YJU2, YJU2B, YWHAH-AS1, ZBED11, ZBED8L, ZFTA, ZFTRAF1, ZNF22-AS1, ZNF473CR, ZNF875, ZNG1C, ZNG1E

Set: GTF2F1
general transcription factor IIF, polypeptide 1, 74kDa.  (NCBI Entrez Gene Database, 2962)
Link: http://www.ncbi.nlm.nih.gov/gene/2962
